# nucleotide-excision repair factor 3 complex (GO:0000112)

Organism: Mus musculus
Source: miEAA, GO Annotations indirect mature

microRNAs (1):
- mmu-miR-223-3p
